Disease: autosomal recessive limb-girdle muscular dystrophy type 2N
Species: Mus musculus
Database: Alliance of Genome Resources disease annotations
Description: An autosomal recessive limb-girdle muscular dystrophy that has material basis in homozygous or compound heterozygous mutation in the POMT2 gene on chromosome 14q24.3.
Identifier: DOID:0110298
Synonyms: LGMD2N; LGMDR14; limb-girdle muscular dystrophy, autosomal recessive 14; limb-girdle muscular dystrophy-dystroglycanopathy, POMT2-related; limb-girdle muscular dystrophy-dystroglycanopathy, type C2; limb-girdle muscular dystrophy, type 2N
Parent terms: is a autosomal recessive limb-girdle muscular dystrophy
Evidence codes: IEA electronic annotation

Associated genes (1):
- Pomt2 (protein-O-mannosyltransferase 2): implicated via orthology, IEA based on POMT2 (Hsa)
